Gene list: Tongue-tongue muscle cell
Species: Homo sapiens
Database: Harmonizome dataset Tabula Sapiens Gene-Cell Associations
Description: tongue muscle cell from tongue associated with CL_0002673 (Tabula Sapiens)
Set type: cell type
Association: gene-cell type associations by differential expression of gene across cell types
Measurement: gene expression by RNA-seq

Genes (100):
RAPSN, KLHL41, JSRP1, NEB, TTN, PRPS2, CHRNA1, TPM1, FITM1, ABCA3, HACD1, MEGF10, RYR3, NREP, APOC1, CDH15, TCAP, CUBN, ALDH8A1, ASB2, PYGM, RAB11FIP3, GATM, TMEM38A, ACTN2,
POPDC1, ROM1, NPTX2, SLC25A4, CNFN, LAPTM4B, NCAM1, NAV1, CRYZ, AK4, CRYAB, HSPB7, OBSCN, AKR1B1, GSTM3, ALPK3, DOK4, PFKP, FLNC, EMC10, ALDH1B1, CMBL, FILIP1, PHYHIPL, RBM24,
LPCAT1, PEG10, CRYL1, SLC3A1, PPP1R12B, GCHFR, ACTC1, C1QTNF4, HHIP, CSF3, GPM6B, SNTA1, WNT5B, FADS2, C1QB, RNF152, MYF6, FDX1, ITGA8, SLC4A4, FN1, AMACR, ALDH4A1, RIMS2, SERPINE1,
SERPINA3, S100A1, MDH1, TET1, DUOX1, PSAT1, CADM2, LRRC49, PRSS27, ADPRHL1, KCNQ5, CA3, ECHDC3, SC5D, FAM178B, NEURL2, MUC1, NEXN, COL1A1, NAT14, RXRG, C5, PCDH7, DENND5B, FRMD3
